Organism: Homo sapiens
Source: DSigDB
Evidence: ChEMBL activity

Targets (7):
- ABCC3 (ATP binding cassette subfamily C member 3)
- CYP1A2 (cytochrome P450 family 1 subfamily A member 2)
- CYP2C19 (cytochrome P450 family 2 subfamily C member 19)
- CYP2C9 (cytochrome P450 family 2 subfamily C member 9)
- CYP2D6 (cytochrome P450 family 2 subfamily D member 6 (gene/pseudogene))
- TOP1 (DNA topoisomerase I)
- TOP2A (DNA topoisomerase II alpha)

Compound: doxorubicin
